# Trachea_CT1_tuft cell

Organism: Homo sapiens
Source: Harmonizome dataset HuBMAP ASCT+B Annotations
Set type: cell type
Association: gene-cell type associations from curated genetic association studies
Measurement: association by various assays and literature curation

Genes (9):
- ASCL2 (achaete-scute family bHLH transcription factor 2)
- CDH1 (cadherin 1)
- DCLK1 (doublecortin like kinase 1)
- ELF3 (E74 like ETS transcription factor 3)
- EPCAM (epithelial cell adhesion molecule)
- FXYD3 (FXYD domain containing ion transport regulator 3)
- POU2F3 (POU class 2 homeobox 3)
- TRPM5 (transient receptor potential cation channel subfamily M member 5)
- TSPAN1 (tetraspanin 1)

Link: http://purl.obolibrary.org/obo/CL_0002207
